Organism: Homo sapiens
Source: Harmonizome dataset TISSUES Text-mining Tissue Protein Expression Evidence Scores
Set type: tissue
Association: protein-tissue associations from automated text-mining of biomedical literature
Measurement: association by text-mining

Genes (1276):
APH1A, NCSTN, CDKN2A, MMP8, TP53, PDZD11, PSENEN, CD79A, CFAP45, NBL1, BPIFA1, SMUG1, PDLIM7, HTRA3, ATP12A, ATP4A, MAEA, CD6, PABPN1, SUMF2, PIGR, COPA, OSCP1, CCND1, NOTCH1,
KGD4, MNX1, GSTM1, CD4, ANKRD11, EGFR, NCAM1, CENPH, MIB1, RASSF1, PRPF40B, GSTT4, GSTT1, KRT20, PSEN1, ALDH2, ADH1B, GSTM3, CYP2E1, HOXA3, NKX2-5, PLS1, BRD7, USF2, KRT7,
PGRMC1, CKAP2, NKX2-1, TBX1, ELAPOR2, APP, FOXE1, BMI1, CD27, HELQ, APEH, ALB, GSTP1, E2F6, CDH1, PNMA6A, ZNF135, NICN1, ENO2, THEM5, KRT13, PLAAT3, CALCA, KRT5, VGLL2,
CCP110, FANCL, FOXP2, ELAPOR1, HRAS, SLC35E2B, RARRES1, BPIFB1, GP5, CD5, PAX3, CLPP, TARS1, TG, FOXM1, ACE, CYP1A1, NUTM1, CD44, MFHAS1, ADAT3, BRD3, HEMK1, NANS, NCLN,
DOC2A, RDH11, LGALS7, ADH7, GCM2, ARL6IP4, SCYL1, TLR2, FN1, BTNL2, NKX2-6, MARCHF2, TLR3, LCA5, LMLN, LTF, TGFB1, PAX1, TRIM15, TRIM10, TMEM54, NBPF1, B4GALT5, FGF8, BCL2L12,
PSEN2, MDM2, MCEE, NKX3-2, CXCL14, PHF5A, KRT8, ECM1, EIF3I, HIGD1A, TRIM26, SLC5A7, MARCO, VWA5A, RPL37A, TLR4, CXCL8, HLA-DPA1, CRISPLD2, MPPED2, GNAT3, CR2, FOXQ1, TUBE1, CRP,
PSG6, MEGF6, SYP, RECQL4, CACNA2D3, GALNS, ALK, B3GAT1, SERPINB13, RFC5, GSTA2, PLG, AGR2, TRIP11, KITLG, OMD, CD68, RFC3, TAC1, DUSP11, EED, PCNA, CD34, PLEKHG6, RFC4,
CAMP, AQP5, CDKN1A, GNRHR2, CEACAM1, GSTA3, GSTA4, ADSL, SERPING1, GSTA1, PDZD4, TSFM, DGCR8, CTNNB1, GLYR1, ZMYND10, PFN2, CLK3, LGALS4, MGARP, UBE2C, BPIFA2, PSMB7, CHRD, REXO2,
MYOD1, FSCN3, GPHRB, PAX9, TENT4A, TEF, JPT1, CDAN1, PIDD1, CYP2A6, ADH1A, RPS26, EBF1, CLMN, TIA1, APBB2, EXTL3, ID1, FSCN2, TRMT1, INTS11, GPHRA, TP63, RRH, GATA4,
FGF1, NDUFS7, HERC1, NRAS, PITX2, SLC2A10, CAT, CENPF, DAPK1, BRI3, RPL27, MMP9, HOXB3, DHFR, NIPBL, GPR87, PLCB2, PCDH18, CARD16, RPS27, KIF23, KRAS, SLC71A1, UBAP1, FOXN1,
MUC5B, OR5AC2, CYP4B1, MCC, EPCAM, RPS19BP1, ERCC1, CYB5R2, ST7, BMP1, FUT4, CYP4F12, MTBP, AGR3, CHFR, TRPV1, CSF2, MYOG, PTGS2, LAMB3, KRT33A, RSPH1, PTPRC, IFI16, ANXA13,
DAAM2, SPRY1, CYP2D7, ASTL, KCNK6, RNF34, IMMT, VEGFA, PHLPP1, YRDC, CYP2D6, NPW, SERPINB3, RFC1, DEFB1, PAX2, DDIT3, PLAAT1, HLA-A, PRF1, NMRK2, FGFR2, TYR, JUN, RAD23A,
SMOX, PIGY, COL17A1, ATE1, NEIL2, AQP3, GSTK1, PTP4A3, MED12, MGP, MIR363, SMARCD3, IRF8, TNF, CETN1, TGFBR2, LAX1, SHH, DYNC1LI1, MIR31, MEOX2, MYC, DCXR, HIF1A, KRT10,
MBNL1, USP9X, TRIP6, CD38, NPS, CHGA, ELANE, TLR1, CDK4, TMED10, CLPX, INPP4B, BPI, KNG1, SETD2, SSNA1, BRD4, TRPM8, BCHE, NFE2L1, MCAT, NOD1, LGALS1, TOB2, CFH,
IVL, DLX1, XPNPEP2, MB, DDX3X, ELK3, SSR2, C3, FGFR1, SCN10A, LTBR, PPIG, MLC1, PKP4, AMY1C, AMY1B, DLEC1, AMY1A, ERBB2, HPD, WFDC2, TP73, FGF4, MX1, MIR184,
PGM1, SATB1, NPTX2, DBF4, ALPP, FSCN1, MAPK12, SLC10A1, ACP3, RCAN1, ERCC5, FBXO7, ALDH1A2, NKX2-3, NLRP7, LBR, IGLV2-8, APBB1, AKT1, ATP2C1, PRAMEF20, DROSHA, CCNA1, TRPV2, CSNK1E,
RBPJL, CXCL9, PRTN3, RALA, MTOR, IL17A, NT5M, ALPG, PTCH1, ALPL, MLLT1, FRS2, RRAD, GZMB, SLC52A3, CCL21, RASSF2, TEN1, PKP3, IFI44, PITPNM1, PHF12, AGAP2, SRSF1, HBA2,
CCDC27, MSC, DAP, SLPI, PAX8, MKI67, CAND1, YBX2, MACC1, ID2, PIGA, EWSR1, INS, PER1, STMN1, ACHE, BCL2, MMP23B, SFN, TMTC1, PHC2, KRT19, CTSD, LARS1, NEIL1,
RFC2, PTEN, CDSN, TOR1A, TES, SPAM1, SCNN1G, LDHAL6A, FBXO8, NCOA1, CKS2, FOXE3, TEAD1, KLF4, SLC15A3, H1-10, CASP3, BAX, CDC25C, GPR65, HNRNPH3, PI16, CCNB1, SKP2, STAT3,
BIRC5, EIF4A1, TMED7, PRKAA2, USP22, USP4, MMP2, IFIT3, TWIST1, FPGS, PLK1, WWP1, LAMC2, RPS27L, ANXA5, CDK10, ASB1, HNRNPL, TERT, CMC2, NGRN, TNFRSF10B, ZFAND5, SLC43A2, PRKDC,
LATS2, RALY, CASP9, RND3, DICER1, MAN2C1, ATM, ZBTB7A, CHEK1, RPL21, AATF, GPR160, ABCG2, HSF2, PHB1, IFIT1, CA9, SKIL, TNFRSF10A, SOX11, BCL2L1, MTAP, ABCB1, MIF, UPRT,
CLCN3, PLK2, TNFSF10, CASP8, MCRIP2, MIR210, GART, SOX2, LSS, FLOT2, HNRNPK, EMP1, GLUL, CRIP2, CCNG1, HSP90AB1, MAPK11, TIMD4, EIF4B, SEC62, IFITM1, ULBP3, AK6, TXNRD1, INCA1,
CDH2, EIF4EBP1, RHAG, TEX101, SIAH1, ATP6AP1, CD81, PIGF, TEP1, CDKN1C, RORB, SESN2, CEP104, ATG5, COPS5, FDFT1, CTCF, ULBP2, BTC, KLRK1, TRPM7, ZEB2, CRIP1, UBE2A, TPO,
MMP19, ULBP1, HSPB1, NME1, ABCC2, MTDH, ERP29, KRT6A, ADAMTS9, EZR, TGFBR1, LRIG1, PIM3, PAIP2, ZSCAN22, DNTT, KRT14, MYB, UROD, DHH, TMEM8B, MARK3, MICB, WNT1, SUCLG2,
PDCD1LG2, EEF2, TSPO, MT1A, PF4, H2AX, RIPK1, CFB, GSAP, STC1, DAND5, CDKN2D, WDFY2, MAP1LC3B, TNPO3, TOP2A, TYMS, FDPS, C1R, NANOG, PLAUR, BMX, DLL4, NTSR1, HDAC6,
KHDRBS1, HMBS, C1S, KIR3DL1, ERBB4, LGALS8, ABCC1, UGT1A6, ME1, TXNDC9, CSN1S1, MAML2, ZFPM1, TKTL1, GAGE1, KIR2DL3, DEK, CAV1, MIR26B, DLX4, BRD2, AXL, RAD23B, CTTN, AIFM1,
MYF5, H4C3, H4C2, H4C1, H4C6, H4C5, H4C4, H4C12, H4C11, H4C9, H4C8, H4C15, CRTC1, H4C14, MRPL49, H4C13, H4C16, PTAFR, MYBL2, XCL1, HOXD3, MAPK3, UGT1A4, SEMA3B, HPSE,
B3GAT2, ATF5, KIR2DL1, MMP3, EML1, KLHL2, PLAAT4, RIGI, TOP1, MKNK1, BMP6, FBLN1, ZNF423, EIF4G1, ITGA6, NFIB, PEBP1, DLX3, GAGE12I, RANBP1, RAB40AL, XRCC6, CD19, CDC42, ILF3,
ILK, CADM1, AP3D1, SPARC, KIT, MAPK8, MXD4, SCIN, OR10K1, PYM1, CD151, ITGB4, NGFR, WAPL, TSPAN1, STAT2, RGS1, FEZF2, RPS6KB1, WNT9A, MAX, PTK6, FGB, H3-7, SHOX,
RNASE3, H3-3B, H3-3A, PPP2R2D, HSP90AA1, NOX5, IFT122, OBSCN, CD63, TCERG1L, GAMT, CCNE2, ZIC1, LST1, ATOX1, OSBP, GATM, ENG, TKTL2, SAMD4B, OR10K2, NRN1, FGD4, UGT2B11, FXYD3,
EVL, RUNX1, SNRPA1, NTM, CD1A, PLAG1, SDC2, LGALS7B, DYNLL1, DLX5, PISD, UGT2B10, TNFAIP1, SLC35A2, RPS5, NPTXR, SYVN1, RASSF6, DNPEP, ANOS1, BTG1, UGT2B15, WNT5A, XBP1, GNAQ,
FZD7, CDK6, SIL1, UGT1A7, PGPEP1, MIR100, RAPGEF3, UGT1A10, UGT1A8, UGT1A5, LHX6, LGALS9, SCAP, KCNE3, PTTG1, P4HB, CXCL2, GALE, PLAU, TMBIM6, GJB6, HHEX, RFX2, CSH1, STATH,
KIN, CSH2, MYH2, KCNE2, CD22, LXN, GH1, KLF1, ASF1A, CD72, PDCD4, UGT1A9, NT5C1A, STUB1, SKI, ASNS, PGR, NFE2, SNAI1, EZH2, ACVR1B, FOXP1, ZRANB2, KRT4, PGLYRP1,
KRT18, COL18A1, FASLG, HGS, ACCS, DNAJC5, ELL, SRGN, RAD50, HIF1AN, NOG, TBX2, MANEA, FLAD1, SLC7A11, TFAP2A, KDM6A, HNF4A, KRT34, LRPAP1, PLA2G6, RNPS1, TLR7, UGT2B7, PIK3CA,
RNF4, A4GALT, SFTPA1, CHRNA4, NAPSA, GPHN, ING2, PITX1, PDIA3, HM13, RER1, TBX3, BACE1, TACR1, RB1, MYRF, CLDN2, ANO1, S100P, SNHG12, KLRG1, SART1, OR6B2, DSG3, CDK2,
NRP1, RNPEP, KCNJ11, ZNF266, TMEFF2, BARX1, ZHX2, TMEM51, HNF1B, AHNAK, CXCR2, ING4, ING3, MAPK6, OR10R2, XPR1, MSX1, KCNJ12, ESR1, HBA1, CYBA, RAC3, PPP2R2A, USP7, ETS1,
PML, RAC1, PSG9, RCN1, RUNX1T1, PROK2, MS4A2, KCNE1, MAPRE1, CLEC3A, DVL3, IL32, LHCGR, ZP2, REG4, NDUFAB1, NOTCH2NLA, SERPIND1, NOTCH2, PIP, DIABLO, LAMA2, TRAF1, MYF6, GAL,
PRKD2, CLEC2B, GNB1L, CLEC10A, GNRHR, HSD11B1, NOX4, PCSK9, BRMS1, MT1E, RAB36, EP300, BRMS1L, F8, DLAT, TGM3, CLTB, CPA6, ALDH1A1, BLOC1S4, DEFB4A, AP5M1, LDHB, RPL22, LYZ,
MAD2L2, KLK13, CS, LRP5, ETV6, CAMKV, DTNBP1, FBXL15, ADAM23, ARG1, HRK, FAM120A, UGT1A3, RRM2B, PSG5, CLEC2A, MRO, MAOB, CEACAM6, TPM1, ALLC, F10, FLNA, ITGA2, MIR21,
MIR10B, CST6, MAOA, DNASE1, AFP, NFKBIA, DKC1, CFTR, DAD1, APPL1, CTNNA1, CXCR4, CYP2F1, MDM4, PAX7, TSHR, CXCL11, OCM2, LRG1, SDHAF2, ACTB, CPB1, CALR, OCM, AQP6,
CA1, TRPV4, PTGDS, MGAT5, GP6, CSK, FGFR4, NLN, BCOR, EFEMP1, PLAGL1, RCAN2, CLNK, WNT3A, SFTPA2, CCR3, AIM2, HDAC2, MAGEA4, CSTA, TPM3, ACTG1, ACP5, FBLN5, RPL32,
PRRC2A, ADAM10, FSHR, SULT2B1, ENO1, CNN1, ARNT2, PDPK1, MRC2, DLK1, RPLP0, ENPEP, PREP, PINX1, MMP10, PKP1, POLD1, ASXL1, SGTA, CD47, ICAM5, OR10A4, ANGPT2, GZMK, DCTD,
COL11A1, TFPI2, TAF8, MPI, SLC6A4, GDF5, IRF3, TRADD, UGT1A1, DYNLRB1, SEMA3F, CYP2R1, E2F3, TNFRSF6B, CALD1, YY1, TNFAIP2, NRF1, PSMA2, ADAM28, SMAD6, TPX2, FOXC1, SIAE, SPP1,
TLR8, TRAF4, AGTR1, STX1A, SARS1, MCM3, SP1, ECI1, NPAT, LDHA, ROPN1, PPT1, KIR3DL2, TYRO3, MMP1, CETN2, TCF21, RUNX3, CHEK2, PTCH2, ARHGEF16, RNF112, EPGN, PARP1, CAPNS1,
UBR5, KLF5, FBXO17, IGF1R, TLR5, CDH13, PTPN11, CD46, MIR221, DPT, CASP2, DNMT3B, HSF4, RAB8A, IGHV3-9, CARD9, SAG, ISL1, LIMK1, MIRLET7C, SPAG11B, MUC6, IL4, NOD2, SOX10,
NAAA, AREG, BST1, S100A2, MRE11, SGPL1, MAP4, LGALS3, SCRT1, MARCHF7, S100A9, MIRLET7B, NT5C, KCNMA1, FGF10, SEPTIN2, RGN, CHIA, CCR5, ADSS2, GATA3, VCAN, BCL6, ERBB3, CD2,
BCL3, HES1, FGF3, KIF21A, MECOM, AP1AR, SOX9, ITGB8, WIF1, ADAMTS2, HMMR, PYY, ITGB6, MCM2, LPIN1, CYGB, CCN5, NDUFS2, FGF6, ADCYAP1, RAD51, RAB5A, AR, CYP51A1, VEGFC,
DECR1, ARID1A, UBC, KLF10, GPX2, NDUFS3, MGAM, YBX1, CD69, CLEC4C, PAOX, DHRS2, DOCK1, KRT1, COLQ, RPS27A, NFKBIB, BCAT1, RAG1, CRNN, TIAM1, TRAF3, HSP90B1, MIR146A, KLK5,
CCL23, ITGB7, SPAG9, RAN, CLEC7A, IL27RA, DST, ACAN, SIRPA, TUBA1A, TMPO, LAMP1, EIF5A2, BUB1, FOXO4, S100A1, MMP14, BSG, CYS1, UBA52, DLL1, MADCAM1, CD9, PXN, MUC2,
RPTOR, LTO1, TEK, MPG, AMER1, UBB, SGO1, CASD1, BLVRB, DEFB103B, HDGF, SLC11A1, TSPY1, COL7A1, CTNNBIP1, SLC2A1, PDGFA, MAP3K20, TCEA1, XIAP, TERF1, MCAM, PRKAR1A, KLK3, GET4,
TIMP3, GMNN, IGF1, MME, MIR17, ARPP21, CCR4, ELP1, COL6A1, EPHB4, CD86, CD248, PRKD3, IFNAR2, FOSL1, ANXA1, TRIM37, CCL5, PLIN2, PLAT, BBC3, ACRV1, WIPF2, G6PD, PDGFRA,
AQP4

Set: pharynx
The part of the vertebrate alimentary canal between the cavity of the mouth and the esophagus. The pharynx of Nematodes is an efficient pump and forces food into the intestines. (BRENDA Tissue and Enzyme Source Ontology, BTO_0001049)
